chemical compound accumulation: increased (ubiquinone-6)
Saccharomyces cerevisiae S288C, Saccharomyces Genome Database phenotype annotations

Parent terms: is a chemical compound accumulation: increased

Genes whose perturbation gives this phenotype (1):
- CAT5 (putative monooxygenase CAT5): activation, classical genetics, dramatic 250% increase in the content of CoQ6 in the phosphodeficient mutant relative to wt PMID:28357388; overexpression, classical genetics, significant increase in CoQ6 levels relative to wt PMID:28357388
